Interleukin 2 receptor (IL2R)
Therapeutic Target Database, successful target

Synonyms: p64; gammaC; Interleukin2 receptor subunit gamma; Interleukin-2 receptor subunit gamma; IL2R subunit gamma; IL2 receptor subunit gamma; IL-2RG; IL-2R subunit gamma; IL-2R; IL-2 receptor subunit gamma; Cytokine receptor common subunit gamma; CD132
Class: Cytokine receptor
Function: Probably in association with IL15RA, involved in the stimulation of neutrophil phagocytosis by IL15. Common subunit for the receptors for a variety of interleukins.

Drugs by highest clinical status
Approved: Denileukin diftitox (binder)
Phase 2: ALKS 4230
Investigative: Ro26-4550 (antagonist)
